Organism: Homo sapiens
Source: Harmonizome dataset DisGeNET Gene-Disease Associations
Set type: disease
Association: gene-disease associations curated from genetic association studies
Measurement: genetic association by data aggregation from genome-wide association and other genetic association studies

Genes (27):
ARSB, B3GALT6, CANT1, CDKN1C, COL11A1, COL11A2, COL2A1, COL9A1, COL9A2, COL9A3, COMP, DDR2, EIF2AK3, EXTL3, FLNB, HSPA9, LOXL3, LTBP3, MATN3, NLRP3, NPR2, PTH1R, SLC26A2, TMEM165, TRPV4,
XBP1, XYLT1

Gene set: Epiphyseal Dysplasia
Link: https://www.disgenet.org/browser/0/1/0/C1832998
